Organism: Bos taurus
Source: Gene Ontology annotations
Aspect: biological process
Evidence codes: IEA electronic annotation

Genes annotated directly (1):
- TH (tyrosine hydroxylase): involved in, IEA

Further genes annotated to more specific terms (5):
GATA3, INSM1, PNMT, DBH, DDC

GO term: catecholamine biosynthetic process
The chemical reactions and pathways resulting in the formation of any of a group of physiologically important biogenic amines that possess a catechol (3,4-dihydroxyphenyl) nucleus and are derivatives of 3,4-dihydroxyphenylethylamine.
Identifier: GO:0042423
Synonyms: catecholamine anabolism; catecholamine biosynthesis; catecholamine formation; catecholamine synthesis
Parent terms: is a catecholamine metabolic process; is a catechol-containing compound biosynthetic process; is a biogenic amine biosynthetic process
Child terms with annotated genes: dopamine biosynthetic process (2); epinephrine biosynthetic process (2); norepinephrine biosynthetic process (4)
